Organism: Mus musculus
Source: miEAA, GO Annotations indirect mature

microRNAs (13):
mmu-miR-10b-5p mmu-miR-1192 mmu-miR-221-3p mmu-miR-222-3p mmu-miR-223-3p mmu-miR-291a-3p mmu-miR-291b-3p mmu-miR-294-3p mmu-miR-295-3p mmu-miR-302d-3p mmu-miR-34a-5p mmu-miR-495-3p mmu-miR-503-5p

microRNA set: negative regulation of cyclin-dependent protein kinase activity (GO:1904030)
